Gene set: ATP levels reduced WBPhenotype:0001575
Species: Caenorhabditis elegans
Database: WormEnrichr library RNAi Phenotypes WormBase 2018
Set type: genes associated with a phenotype

Genes (17):
- ints-6 (VWFA domain-containing protein)
- daf-16 (Forkhead box protein O)
- F48E8.3 (fumarate reductase (NADH))
- phb-2 (Mitochondrial prohibitin complex protein 2)
- sdha-2 (Succinate dehydrogenase)
- sdhb-1 (Succinate dehydrogenase)
- phb-1 (Mitochondrial prohibitin complex protein 1)
- mev-1 (Succinate dehydrogenase cytochrome b560 subunit, mitochondrial)
- coq-1 (All trans-polyprenyl-diphosphate synthase PDSS1)
- atp-3 (Oligomycin sensitivity conferral protein)
- hsp-6 (Heat shock protein hsp-6)
- sdha-1 (Succinate dehydrogenase)
- sdhd-1 (Putative succinate dehydrogenase)
- T02H6.11 (Cytochrome b-c1 complex subunit 7)
- frh-1 (Frataxin, mitochondrial)
- cyc-1 (Cytochrome c domain-containing protein)
- cox-5B (COX5B-domain-containing protein)
